Mouse BM HPSC, dataset: 65dee3890255c98d29f3f7dda0d8a7d3
Homo sapiens, Enrichr library Enrichr Users Contributed Lists 2020

Set type: gene lists contributed by users
Resource: https://maayanlab.cloud/Enrichr

Genes (740):
ABAT, ACHE, ACOT11, ACP5, ACSS2, ADAM22, ADAM8, ADAMTS17, ADAMTSL5, ADARB1, ADD2, ADGRE1, ADGRL2, ADRB2, AFAP1L1, AGPAT4, AHDC1, AHNAK, ALCAM, ALDH1A1, ALOX15, AMIGO1, AMIGO2, ANK1, ANKRD24,
ANKRD63, ANXA4, ANXA5, AP1S2, APBB2, APEX2, APLP2, APOBR, AQP1, AQP11, ARAP3, ARHGAP31, ARHGEF25, ARPIN, ARRDC4, ART4, ASB1, ATP7B, ATXN1, AUTS2, AXL, B3GNT5, BACH1, BANK1, BANP,
BCL6, BDH2, BEND7, BGN, BLVRB, BMF, BMPR2, BORCS6, C1QA, C1QB, C1QC, C1RL, CACNB1, CAMK2B, CAPN3, CBFA2T3, CC2D1A, CCDC112, CCDC120, CCDC136, CCDC17, CCDC186, CCDC92, CCL18, CCL3,
CCL3L1, CCL3L3, CCL4, CCL4L1, CCL4L2, CCR3, CD19, CD200R1, CD200R1L, CD248, CD36, CD4, CD55, CD63, CD7, CD79A, CD82, CD9, CDC14B, CDC14C, CDC42BPB, CDCP1, CDH24, CDK18, CDKN1B,
CDKN1C, CFP, CHAD, CHD7, CHL1, CHRNB1, CHST7, CHTF8, CISH, CITED2, CLCN2, CLEC10A, CLEC14A, CLEC2D, CLN3, CLOCK, CLU, CMTM4, CMTM8, CNTD1, COPRS, CORO2B, CPA3, CPEB4, CPLX2,
CPM, CPT1C, CR2, CREB3, CRIM1, CTDSPL, CTSH, CTSL, CTSV, CTXN1, CUEDC1, CX3CL1, CXCR4, CYBB, CYP27A1, CYP7B1, DACH1, DAGLB, DAND5, DAPK1, DAPP1, DCAF12L1, DCAF12L2, DDIT4, DDX4,
DENND1C, DERPC, DGKA, DGKG, DIXDC1, DKKL1, DLG2, DLL4, DNAJA1, DNAJA4, DNAJB2, DNAJB4, DTX3, DUBR, DUSP19, DYNLL1, DYRK1B, ECHDC1, ECM1, EDAR, EEPD1, EFNB1, EGLN3, EGR1, EIF4A2,
ELMO3, ELOVL7, EMC9, EMCN, EMILIN2, ENTPD7, EPB42, EPC1, EPC2, EPDR1, EPHA1, EPHB4, EPOR, EPS8L1, EPX, ERF, ERICH1, ERMAP, ERP27, ESAM, ETV1, EYA2, F5, FAM110C, FAM131A,
FAM161B, FAR2, FBRS, FCER1G, FCGR2A, FCGR2B, FCGR2C, FCGRT, FCHO2, FCHSD1, FER1L5, FGF3, FGFBP3, FGFR1, FGFR3, FGL2, FHDC1, FHIT, FHOD1, FICD, FKBP10, FKBP14, FKBP5, FLYWCH2, FN1,
FNBP1L, FNDC4, FOSL2, FOXA3, FOXO1, FOXP4, FSD1L, FSTL1, GABBR1, GABRG2, GADD45A, GALC, GALM, GALNT5, GAPT, GAS2L1, GAS6, GATA1, GATA2, GCH1, GCHFR, GCNT2, GDA, GDF3, GEM,
GFI1, GHDC, GLCCI1, GLUL, GNAZ, GNG11, GP1BA, GP1BB, GP5, GP9, GPATCH11, GPD1, GPR155, GPR174, GPR4, GPR65, GRB10, GSPT2, GSTT1, GYPA, GYPB, GYPE, HACD4, HAGH, HCFC2,
HCK, HCN1, HDAC11, HDC, HEMGN, HGFAC, HGS, HIF3A, HMOX1, HNF4A, HNMT, HOMER1, HOXB2, HS3ST1, HSD3B7, HSPA8, HSPH1, HTR2A, HVCN1, HYAL3, ICAM4, ID2, IDNK, IFFO2, IFI30,
IFIT1, IFIT1B, IFITM1, IFITM3, IFT54, IFT88, IGDCC4, IGF1, IGF1R, IGLL1, IGLL5, IGSF3, IL15, IL17RE, IL18R1, IL4, INF2, INSL6, IQSEC1, IQSEC2, IRF4, IRF6, ISLR, ITGA1, ITGA2,
ITGA2B, ITGB3, ITGB5, ITM2A, ITSN1, JAG1, JAZF1, JUN, KANTR, KAZALD1, KCTD21, KEL, KLF1, KLF2, KLF5, KLF6, KLF8, KLF9, KLHDC8B, KLHL3, KLHL4, KLRD1, KMT2A, KRT7, LAMB2,
LAPTM4B, LAYN, LDHD, LETM2, LGALS3, LGR4, LIFR, LIG4, LIPE, LMBRD2, LMNA, LRRC8A, LRTOMT, LST1, LTB, LTBP4, LTC4S, LTF, LY96, LYNX1, LYNX1-SLURP2, MAGED1, MAGEE1, MAGEH1, MALAT1,
MAMDC2, MAP10, MAP1B, MAP3K6, MAPK12, MAPRE3, MATN4, MBD6, MBOAT2, MDGA1, ME1, MEG3, MEGF8, MEIS3, MEIS3P1, MEIS3P2, METTL8, MEX3A, MFHAS1, MFSD2B, MICAL3, MID1, MIMS2, MLLT3, MMP14,
MMP16, MMP28, MMRN1, MNMIP1, MPL, MROH1, MROH7, MSRB1, MST1R, MUC5B, MYADM, MYL6B, MYO18B, MYO1D, NAB2, NABP1, NAP1L3, NAV2, NCEH1, NCKAP1, NDN, NEAT1, NEURL1B, NFIA, NFKB2,
NFKBIA, NFKBIL1, NFKBIZ, NFYA, NHSL1, NLK, NME3, NNT, NOTCH3, NOXA1, NPDC1, NPNT, NQO1, NT5DC3, NUMBL, NUPR1, NWD1, NXPE2, OBSL1, OPLAH, OPTN, OTUB2, P2RX1, P2RX6, P2RY1,
P2RY10, P4HA1, PAQR5, PDE4A, PDGFC, PDZD2, PDZK1IP1, PEG13, PER1, PEX26, PGLYRP1, PHACTR1, PHF1, PHLDA2, PIK3IP1, PKD1, PLD2, PLD3, PLEKHF1, PLEKHG1, PLEKHG5, PLEKHG6, PLXDC2, PLXNA3, POLM,
PON3, POU2AF1, PPFIBP2, PPM1H, PPP1R15A, PPP1R26, PPP1R9A, PPP1R9B, PPP2R5B, PRDM16, PRDM2, PRG2, PRKCB, PRKG1, PRMT2, PRNP, PROCR, PRR12, PRR13, PSTPIP2, PTGS1, PTMS, PTN, PTPRN, PYROXD2,
QPRT, RAB38, RAB40A, RAB40AL, RAB40B, RAB6B, RAD52, RAP1GAP, RAP1GAP2, RASA2, RASGEF1B, RAVER2, RBFOX2, RBM44, RCN3, REPS2, RFESD, RFTN2, RGS1, RGS11, RHAG, RHBDF1, RHBDL3, RHCE, RHD,
RHOB, RHOF, RMDN2, RNF144B, RNF217, RORA, RORC, RPS6KA2, RPS6KC1, RRAD, RRAS, RRAS2, RRM2B, RUNX1T1, RUSC2, S100A4, S100A6, S100A9, S1PR1, S1PR2, SALL2, SAMD12, SAMD14, SARDH, SASH1,
SCAI, SCARF1, SCN4B, SCUBE3, SCYL2, SDSL, SEC14L2, SEMA4B, SEMA6C, SERPINI1, SESN3, SETD1B, SETDB2, SH2D2A, SH3BGRL2, SH3BP4, SHISA5, SHROOM3, SIGLEC1, SIGLEC24P, SIGLECL1, SLA, SLA2, SLAMF1, SLC15A2,
SLC18A2, SLC1A3, SLC22A23, SLC22A3, SLC26A11, SLC27A4, SLC27A6, SLC31A2, SLC38A5, SLC38A7, SLC40A1, SLC41A3, SLC46A3, SLC4A1, SLC4A2, SLC67A2, SLC6A9, SLC7A8, SLC9A5, SLC9D1, SMAD6, SMAGP, SMARCD3, SMIM24, SMIM3,
SMOC1, SMTNL1, SNCA, SNX22, SOCS5, SORBS1, SOX5, SOX6, SPATA2L, SPEG, SPIB, SPIC, SPR, SPRY2, SPSB2, SPTA1, SPTB, SRC, SREK1IP1, SRGAP1, SRPK3, ST3GAL1, STARD4, STON2, STOX1,
STX11, STX3, SULT1A1, SULT1A2, SULT1A3, SULT1A4, SUN2, SYNE1, SYNE2, SYNM, SYNPO2, SYT11, SYTL5, TAF1A, TAL1, TBC1D12, TBC1D16, TBC1D30, TCAF1, TCEAL1, TCF15, TCF7, TCHP, TEAD2, TFR2,
THSD4, TINAGL1, TLE1, TLR4, TMCC2, TMEM106A, TMEM120A, TMEM120B, TMEM132A, TMEM14A, TMEM158, TMEM167B, TMEM265, TMEM37, TMEM47, TMEM51, TMEM53, TMEM87A, TMOD1, TMTC2, TNFSF9, TNK2, TNS2, TOB1, TOMT,
TOX, TRAF1, TREML1, TRIB1, TRIB2, TRIB3, TRIM10, TRIM3, TRIM41, TRIM45, TRIM47, TRIM56, TRIM6, TRIM65, TRIP10, TRMT1L, TSC22D1, TSC22D3, TSPAN33, TSPAN9, TTC39A, TTC39B, TTLL3, TUBB1, TXNIP,
TYROBP, UBE2E2, UBXN2B, ULK3, ULK4, UNC5CL, UPP1, UROS, USP54, UST, VAMP5, VANGL1, VASN, VAT1, VCAM1, VPREB1, VPREB3, VSIG2, VWF, WDR47, WFDC2, WFS1, WIPF2, XDH, XPNPEP3,
YES1, ZBTB12, ZBTB16, ZBTB21, ZBTB4, ZC3H12B, ZCCHC12, ZCCHC18, ZFHX2, ZFHX3, ZFR2, ZHX2, ZKSCAN3, ZKSCAN4, ZSCAN26
